Organism: Homo sapiens
Source: Harmonizome dataset GDSC Cell Line Gene Expression Profiles
Set type: cell line
Association: gene-cell line associations by differential expression of gene across cell lines
Measurement: gene expression by microarray

High expression (261):
LRP10, ELOB, OGFOD2, CHST4, DOCK5, GSPT2, HIP1R, EPB41L1, RBMS2, CDHR2, GALC, PRR13, MSLN, LGMN, STAT6, ORMDL2, ARF3, APEX2, KLK6, CEP170B, UNC93B1, NTSR1, CBLC, VILL, DHRS9,
B3GALT5, ASL, PLA2G10, BCL2L1, CENPB, POR, SLC16A5, SPTLC2, MYD88, CDHR5, ARPC4, ACOT11, ERO1A, PRSS22, GUCA2B, MMP7, ITPK1, CLIP2, SEC14L4, F2RL2, ERN2, TMC5, GMPPA, PA2G4, MRPL52,
RDH5, PDXK, TTLL12, ADAP1, CYP2B6, ANP32CP, TRAK1, RHOF, ABHD11, MGRN1, TRIM15, PRDM8, FUT2, ANXA9, IL1RAPL1, MUC1, ELMO3, VWA1, RASSF7, CHMP4A, MGMT, KIF13B, CDC42EP2, TJP3, TAX1BP3,
MPRIP, SPHK2, GPX2, PLEKHA6, CYP2B7P, RNF39, LZTS3, PRKAB1, HDLBP, GCNT3, NOC4L, GMEB2, CTDSP1, MLXIP, SKAP2, FER1L4, RAMP1, ACP6, RIN3, SRRM2, TM4SF5, KLK10, KIAA0040, SEMA4G, CDH17,
MYH14, SLC67A1, NSDHL, PPARD, CIDEC, ATP9B, AAMP, PGPEP1, AP1G2, VPS37B, ECE2, TARBP2, APOL1, SH2D3A, CD2BP2, CDC42BPB, SLC35A2, PCDH1, PLXNA3, MAP3K11, PPP1R14D, CORO1B, TNFSF15, GPR35, KRT7,
ARHGAP1, PXN, SULT2B1, OVOL1, SLC29A2, ALG3, CALCOCO1, IGFBP6, HNF1A, MUC3B, TMPRSS4, DNM2, SFT2D2, H2BC3, LYPLA2, HMGA1, CLTB, SLC9A3, PIP4K2C, LPCAT4, CEACAM6, PSME2, PRKCZ, WDR13, ADRM1,
SYNGR2, ZGPAT, SIRT7, MEPCE, TM4SF4, CEACAM5, TPCN1, PORCN, EBP, KLK8, GJB3, RYR2, PLXNB2, MAPK3, POLD4, MAP3K19, MST1R, APOL2, TMEM127, NACA2, EPS8L3, SERPINA5, ARL6IP4, LAD1, DHRS1,
DIAPH2-AS1, MMP15, DNPEP, TNK2, VIL1, USP53, PLSCR3, RNASE1, SRCAP, ELOVL1, MTG1, DHX34, POLR2H, ANXA10, DGKB, ARL14, HEPH, SLC15A1, MUC4, TRIOBP, GJA10, MAX, SLC61A1, ARHGEF18, TCF7L2,
PEX16, PCDH7, IL1RAPL2, TSPAN8, ADAM28, GPX3, APOBEC1, SLC6A20, MTMR11, CRIP1, MVP, TMPRSS2, TRAPPC12, ATP13A2, MRPL41, CST3, PSMD9, RBM19, RNPEPL1, AGFG2, TMEM62, OTUB1, RHOC, KRT36, LGALS4,
TMSB10, TICAM1, ZNF335, BLOC1S1, FOXO4, SLC66A2, ALPG, ITGB4, TSPO, DIABLO, EDAR, EFNB1, SMG7, LOC440792, ARAF, ALOX5, TMPRSS5, PMS2P4, A4GALT, PYCR3, CYP4A11, NCOR2, GALE, DDX23, PLLP,
TAS2R3, OAS1, SETD3, AQP7, PITPNM1, KRT76, PTENP1, FZD5, RAB15, CAPN5, CYP3A5

Low expression (215):
PTBP2, TGDS, FAM149B1, CLDND1, CBR4, PCID2, FBXW2, NDUFA5, ZNF12, RAB11FIP2, DTWD1, LSM14A, CREM, HBS1L, XPO7, TMEM14B, ELP1, CHCHD3, PAAF1, TTBK2, MYCBP2, GLUD2, PDHX, SOAT1, DIS3,
ATG3, RFX7, F8, SLC4A4, GDE1, CDC16, SNRPC, ANKRD46, PCNP, RAD51C, COIL, MANEA, EIF4G3, SRSF4, CHEK2, UPF3A, ALDH1B1, CEP85, WNK1, SYF2, ZBTB11, HERC1, KLF12, SEC24B, SIRPA,
ZNF117, CITED2, FAM168A, SLC9D1, IPO5, GLUD1, FNDC3A, UBA2, TMEM168, CUL1, HADH, EPM2A, S100PBP, CYB5R4, CCNC, TDP2, VPS13C, SMG1, LINC00339, APPBP2, PITRM1, ZC3H7A, RAB28, ZWILCH, BTAF1,
TAB2, LMAN1, NAE1, SENP6, NUP205, PHIP, SCN11A, DDX50, AMZ2, SOX12, ECD, CUL4A, HSF2, ASTN2, SRP9, BTBD1, MCCC1, ACOT13, NIPSNAP2, CENPC, NFATC3, EPB41L5, OAZ2, INPP5B, NFU1,
HNRNPH3, MAK16, RBM26, BLMH, UTP18, TIMM8A, KDM5D, TM6SF1, RPS6KB1, MAP3K7, AGK, EIF2B3, PPM1D, POLR3C, NAA35, ACSL1, SMARCE1, NUP153, USP16, PCM1, ZNF318, TUBGCP3, FER, PEX2, DNAJB4,
GPALPP1, DR1, ALDH18A1, TTC33, DONSON, SNX4, GPATCH4, NSUN3, SNRNP40, OSGEPL1, EPS15, SNX16, DCAF6, TGFBRAP1, PIGH, SETMAR, TGFBR1, DCK, EMC2, CCNJ, PRKAR1A, FEM1B, RHOT1, ZNF197, DPH5,
ARMC8, DCAF13, TUT4, HNRNPA2B1, AQP1, CLIC4, DYM, ST13, ZNF354A, TRPC1, ZNF45, LSM6, OSBPL11, HAUS6, CSNK1G3, VAMP7, GPLD1, GNAZ, GTF2A2, DGUOK, CSNK1G1, HSPA4L, ATP6V1B2, GOLGA8B, DMTF1,
EXOSC9, B3GNT4, PHF3, SLC25A22, CHSY1, KIF23, PPP3CB, UBE3A, HNRNPDL, SLC25A36, SAP30, SLC35A5, ZNF106, TPP2, SPIDR, MTR, SLC26A2, ZNF277, ARIH1, MFAP3L, MTMR2, TRIT1, HMGB3P1, WTAP, RPE,
TRIM13, MEF2A, DSE, CAPN7, PSMA1, ZNF184, UBE2V2, MPC1, CCNI, ANKRD28, C2CD5, CEP192, CSTF2T, MSH6, STRAP

Gene set: HPAF-II
